metanephric nephron morphogenesis
Homo sapiens, miEAA, miRPathDB GO Biological process mature

microRNAs (4):
hsa-miR-140-5p hsa-miR-199a-5p hsa-miR-199b-5p hsa-miR-223-3p
